GOBP_RELAXATION_OF_SMOOTH_MUSCLE
Mus musculus, MSigDB 2026.2.Mm, GO biological process

relaxation of smooth muscle

Exact source: GO:0044557

Members (15):
Abcc8 Adora2b Cartpt Grk2 Gucy1a1 Ins1 Ins2 Irag1 Kcnma1 Npr3 Pawr Prkg1 Rgs2 Slc8a1 Sod1
